Charcot-Marie-Tooth disease type 2A2A
Drosophila melanogaster, Alliance of Genome Resources disease annotations

A Charcot-Marie-Tooth disease type 2 that has material basis in heterozygous mutation in the MFN2 gene on chromosome 1p36.22.

Identifier: DOID:0110155
Synonyms: autosomal dominant axonal Charcot-Marie-Tooth disease type 2A2; autosomal dominant axonal Charcot-Marie-Tooth disease, type 2A2A; CMT2A2A
Parent terms: is a autosomal dominant disease; is a Charcot-Marie-Tooth Disease Type 2A2
Evidence codes: IEA electronic annotation

Associated genes (2):
- fzo (fuzzy onions): implicated via orthology, IEA based on FZO1 (Sce), MFN2 (Hsa), Mfn2 (Mmu)
- Marf (Mitochondrial assembly regulatory factor): implicated, CEC (P{KK105681}unspecified) PMID:30911005; CEA (P{KK105681}unspecified) PMID:30911005 | implicated via orthology, IEA based on FZO1 (Sce), MFN2 (Hsa), Mfn2 (Mmu)
